Currarino syndrome
Homo sapiens, Rat Genome Database disease ontology annotations

A syndrome characterized by anorectal malformations, a presacral mass, and partial sacral agenesis with intact first sacral vertebra that has material basis in heterozygous mutation in HLXB9 on chromosome 7q36.3.

Identifier: DOID:0111546
Synonyms: Currarino triad
Parent terms: is a autosomal dominant disease; is a syndrome; is a syringomyelia; is a Digestive System Abnormalities
Evidence codes: EXP inferred from experiment; IAGP association of genotype and phenotype

Genes annotated directly (2):
- MNX1 (motor neuron and pancreas homeobox 1): EXP from CTD; IAGP from ClinVar; IAGP from OMIM; 4 more
- PCSK5 (proprotein convertase subtilisin/kexin type 5): EXP from CTD PMID:18519639
